Gene list: MP_ABNORMAL_CORNEA_MORPHOLOGY
Species: Mus musculus
Database: MSigDB 2026.2.Mm, Mammalian Phenotype Ontology
Description: any structural anomaly of the transparent anterior portion of the fibrous coat of the eye that covers the iris, pupil, and anterior chamber; together with the lens, the cornea refracts light
Exact source: MP:0001312

Members (373):
Zfp469 Eef1d Fbn2 Serpinc1 Ntrk1 Dsg1b Vav2 Gja8 Pepd Gabrg1 Alg14 Best2 Mfrp Bace2 Col4a1 Grb7 Fam20a Edaradd Gja1 Ints15 Pcsk6 Cryab Abcg2 Zdhhc23 Pex3
Aqp5 Lmx1b Id3 Sgsh Msx2 Pxdn Myo10 Awat2 Adcyap1 Dsc1 Ppip5k2 Ccdc178 Adam17 Ctns Kat14 Zcrb1 Bri3 Adipor1 Muc5ac Cisd2 Ppp1r13l Col6a3 Htra2 Zc3h14 Dkk1
Chmp3 Evi5l Scamp2 Trim39 Ing5 Foxc2 Abcb5 Ltn1 Slc1a1 Slc17a2 Dusp11 Ralgapa2 Ncs1 Clec5a Tmem50b Rarb Topors Fbxl18 Ten1 Gtpbp10 Hip1 Tfap2a Galnt9 Tom1l2 Myh9
Tmem108 Abca16 Trp63 Tacr3 Nab2 Rnf19b Amotl2 Pax6 App Col18a1 B230219D22Rik Chuk Flt1 Ceacam16 Stat4 Fkbp5 Spn Mapkap1 Iqcb1 Efna4 Mab21l1 Ccdc180 Ppat Slc5a5 Nfil3
Nup62cl Poldip3 Plg Dap Tiam1 Inhbb Slc25a28 Serpinb9 Thap1 Ppp2cb Mbd2 Ehf Cpap Tmco1 Ogn Ubiad1 Hsf4 Maf Nrde2 Abcg5 Fign Klhdc2 Bnc1 Stra6l Tead1
Gas1 Wdr45 Tmem87a Sec14l5 Thpo Krt12 Slc4a4 Krt4 Rad54l Epb41l1 Pde4dip Pgf Trpa1 Slc30a6 Anpep Shroom4 Plekha5 Ifnar1 Bcar3 Egr1 Thbs1 Ascc1 Sik3 Rdh10 Gabra2
Barx2 Gimap3 Map3k1 Ctsd Myrf Otx1 Zbtb16 Ubac1 Fsd2 Hmgb1 Nsun2 Slc4a11 Pygo2 Nodal Vegfb Acsl5 Prmt3 Ahsa2 Golga1 Coq6 Pitx3 Foxf2 Alkal2 Npc1 Pah
Kctd1 Ubl7 Rgs2 Neurod2 Fgf10 Bnc2 Psmg1 Ahcyl1 Atp8b1 Dhx40 Eif3f Tg Lpcat2b Pitx1 Gmppa Csgalnact1 Gje1 Col4a2 Ccr5 Spry4 Efna5 Krt34 Frmd4b Zc3h13 Hbs1l
Vps26c Lgr4 Pltp Nrtn Zdhhc16 Mcph1 Gsdma3 Krt80 Ifi27l2a Lmna Adgrf4 Sirt6 Meis2 Itpr3 Ehmt1 Hhat Cenpt Slc39a13 Cxcr2 Bltp2 Zmat5 Ube3b Klf12 Rab19 Aurka
Cbl Grip1 Cldnd2 Ifng Ccr3 Bscl2 Cdc14b Klhl5 Agap1 Dstn Trrap Foxc1 Hrh4 Nfkb1 Pfn1 Trim33 Xpa Foxn1 Inpp1 Trappc2b Bmal1 Egfr Apoe Klhl20 Cdc42
Ctsl Cog6 Cyp1b1 Tmem63b Nmral1 Far2 Tnfrsf11b Rab24 Chsy1 Dkk2 Frem1 Abhd17b Ik Krtap7-1 Tgfb2 Dpt Ace2 Cidea Slc26a9 Camsap3 Ngp Tgfa Tgfbi Slc30a4 Nadsyn1
Nfe2 Cubn Sdr42e1 Chst5 Pitx2 Krt14 Esyt1 Ctnnb1 Ahsg Slc6a20b Pex19 Otx2 Bmp4 Elk4 Fbxo21 U2af1 Pex6 Fmod Rxra Pld4 Kifc3 Ptma Fgf20 Slc30a7 Sh3pxd2b
Dcaf15 Tcf23 Frmd3 Zeb1 Foxe3 Trim2 Asxl1 Limk2 Pkhd1 Zbtb4 Vwa5a Slx4 Dsc2 Eda Col17a1 Ppfia4 Fkrp Phgdh Cstb Sf3b3 Man2b1 Ikzf2 Abi2 Prdm4 Pnldc1
Sprr1a Cog7 Prss56 Tm4sf19 Otub1 Jag1 Lep Hyal4 Adamts10 Ash1l Rnps1 Zc3hc1 Lhfpl2 Dnm1l Col5a2 Elmo3 Idua Gpc4 Aspa Rfxap Irx3 Galns Tenm4 Col8a2 Psap
Ercc2 Pcdh18 Ankrd35 Kera Spns2 Col8a1 Fancf Stat1 Sod1 Glyctk Frem2 Cryba2 Setd6 Stk35 B3gnt7 Lum Arsb Foxo3 Ric8b Tcf7l1 Itgb4 Lama4 Rnf168
